Organism: Caenorhabditis elegans
Source: miRecords validated targets

Validated targets (3):
- unc-29 (Acetylcholine receptor subunit beta-type unc-29): PMID 18510933
- unc-63 (Acetylcholine receptor subunit alpha-type unc-63): PMID 18510933
- mef-2 (MEF2 transcription factor homolog): PMID 18510933

microRNA: cel-miR-1
